Organism: Mus musculus
Source: DIANA-TarBase v9

Targets supported by HITS-CLIP (89):
A130010J15Rik, Vps13b, Capza2, Ell2, Pctp, Cap1, Rhoq, Daam1, Atp1b1, Man1c1, Tmem123, Ranbp2, Mtus1, Hnrnpa2b1, Wdr81, Adnp, Taf1, Sox5, Lmtk2, Plat, Hipk2, Dnajc14, Prdm1, Dctn3, Nudcd2,
Purb, Mcl1, Zfp523, Masp2, St8sia4, Ddx3y, Itpr1, Lfng, Wnk1, Chsy3, Hivep1, Tmem167, Scaf11, Phactr3, Cdk17, Pabpc1, Lgi3, Aldh4a1, Fgl1, Ncan, Ist1, Map3k11, Atl2, Sec23b, Synpo2l,
Ankrd13c, Sp1, Wdr6, Trps1, Syne2, Pdik1l, Rfx7, Gcn1, Erbin, Nup214, U2surp, Hapln1, Oxct1, Ptpn3, Atxn1, Mycbp2, Tet3, Dram2, Mfhas1, Mtss1, Rest, Herc2, Tfdp2, Cyfip1, Usp45,
Snd1, Chd7, Atxn7l1, Ripor1, Chst15, Prkci, Usp9x, Hgsnat, Rora, Cemip2, Timm17a, Ankrd33b, Jarid2, Clcn3

Targets supported by Microarrays (38):
- Or6c6 (olfactory receptor family 6 subfamily C member 6)
- Hrob (homologous recombination factor with OB-fold)
- Gimap3 (GTPase, IMAP family member 3)
- Pias3 (protein inhibitor of activated STAT 3)
- Gcm1 (glial cells missing homolog 1)
- Arl14epl (ADP-ribosylation factor-like 14 effector protein-like)
- Klk9 (kallikrein related-peptidase 9)
- Ebpl (emopamil binding protein-like)
- Cdh19 (cadherin 19, type 2)
- Gpr85 (G protein-coupled receptor 85)
- Sema6a (sema domain, transmembrane domain (TM), and cytoplasmic domain, (semaphorin) 6A)
- Commd4 (COMM domain containing 4)
- Gab3 (growth factor receptor bound protein 2-associated protein 3)
- Cmya5 (cardiomyopathy associated 5)
- Ankrd35 (ankyrin repeat domain 35)
- Cftr (CF transmembrane conductance regulator)
- Wnt5b (WNT family member 5B)
- Sdad1 (SDA1 domain containing 1)
- Tbc1d32 (TBC1 domain family, member 32)
- Ust (uronyl-2-sulfotransferase)
- Aloxe3 (arachidonate lipoxygenase 3)
- Nccrp1 (non-specific cytotoxic cell receptor protein 1 homolog (zebrafish))
- Tcstv5a (Tcstv family member 5A)
- Rpap1 (RNA polymerase II associated protein 1)
- Gbx1 (gastrulation brain homeobox 1)
- Loxl1 (lysyl oxidase-like 1)
- Ermn (ermin, ERM-like protein)
- Pinx1 (PIN2/TERF1 interacting, telomerase inhibitor 1)
- Api5 (apoptosis inhibitor 5)
- Slc16a7 (solute carrier family 16 (monocarboxylic acid transporters), member 7)
- Lclat1 (lysocardiolipin acyltransferase 1)
- Cyp2c65 (cytochrome P450, family 2, subfamily c, polypeptide 65)
- Btg1b (BTG anti-proliferation factor 1B)
- Tmem71 (transmembrane protein 71)
- L3mbtl1 (L3MBTL1 histone methyl-lysine binding protein)
- Pnma2 (paraneoplastic antigen MA2)
- Selenot (selenoprotein T)
- Or1j1 (olfactory receptor family 1 subfamily J member 1)

Targets supported by Other (1):
- Lin28a (lin-28 homolog A)

Targets supported by qCLASH (16):
Col1a1 Fat4 Klrg2 Grk1 Gm21833 Tmem38b Postn Cct6a Mtmr9 Zfp41 Txnip Zfp281 H4c16 mt-Co1 Ythdf3 Tmem245

microRNA: mmu-miR-125a-5p
